# EEA1

Organism: Homo sapiens
Source: Harmonizome dataset Pathway Commons Protein-Protein Interactions
Set type: interacting protein
Association: protein-protein associations from low-throughput or high-throughput protein-protein interaction data
Measurement: association by data aggregation

early endosome antigen 1.  (NCBI Entrez Gene Database, 8411)

Genes (401):
DYNC1LI2, TAF1, CAMK2G, RSPO3, TUBB, NUMA1, PLEC, GNL3, HNRNPH1, PUF60, PRPF6, RUVBL1, KRT7, DDX21, RPL18A, RPS6KA6, RNF167, HNRNPR, IARS1, NUCLEOLIN, HNRNPK, PRPF4, RARS1, AZI2, PRKAG2,
XRN2, PRKAB1, KRT8, DCD, RBBP7, PRDX1, RPS26, SF3A1, ULK3, IGF1R, TBK1, SYK, ILF3, RPLP0, HSPA8, PABPC4, CAMK2D, CLTC, RUVBL2, DNAJC10, DYNC1I2, TNK1, DSG1, GTF2I, IQGAP1,
RPL31, EPPK1, FLG2, IKBKE, CDC5L, LRP2, KRT15, FER, DARS1, HNRNPL, USO1, ILF2, SAMD9, MAX, PDPK1, ACOX1, RPL4, RABEP1, SF3B1, H4C6, EFTUD2, ALYREF, RPL13, HNRNPAB, PIM1,
APOB, SF3B3, JUP, TNK2, TPR, LRP6, HSD17B4, OLR1, CCT2, ACTL6A, RPSA, IDS, RANBP2, HDAC1, DST, TTN, PSMC2, H1-1, SMC2, RPL23A, SUB1, SACK1H, RPL11, MVP, PSMC5,
PRKCD, RPS3, TLR9, SNRPA1, ALB, RPS10, RPL23, NSUN2, RNF2, STK4, TNPO1, SNRPD2, RPS3A, RPS9, SPTAN1, TCP1, RPL19, DSC1, TNIK, PSMD1, SURF4, RPS27, MAP3K11, XRCC6, PTBP1,
CAMKK2, HSP90AA1, EIF3F, RPS6KA4, EGFR, MYH9, HNRNPA1, RPS12, RPS6, COL8A1, PRKAB2, RBMX, RPL27, ELAVL1, HNRNPC, KRT1, UBC, HTATSF1, RPL18, HNRNPA3, BCAP31, STX6, PSMA6, SYNCRIP, SNRNP40,
NOP2, DDR1, HRNR, TUBB3, PRKDC, RPS19, VCP, SNRNP200, AURKA, HNRNPDL, GANAB, PRPF8, VPS45, RPS24, PRKAA2, KRT6A, SAMD9L, PABPC1, PKN2, PSMA7, PDCD6IP, EIF3I, YBX1, RPS6KA1, RPL24,
LGALS3BP, NPM1, RAD50, LARS1, RPS13, PSMD12, SMC4, KRT9, TUBA4A, CCT7, RPS15A, RBSN, CCT3, CCT6A, RPL17, AURKB, KLB, HEBP1, SNRPD3, TRIM28, CAD, GPRC5A, RPS23, MTREX, KRT80,
EEF1D, TUBA1B, DSP, RAB5A, RANGAP1, RPL10A, TUBA1C, MAPK14, RPL7A, KRT16, OCRL, GAK, CKAP4, SERBP1, RPS14, NSF, MARK4, RPL8, KRT6B, EIF3E, HSP90AB1, ZFYVE16, RABGEF1, NQO2, RPL7,
RPN2, GSK3A, KRT14, CDK3, KRT10, STX12, HSPA5, RPL12, MYC, LMNA, UTRN, RPL13A, YWHAZ, DHX9, MRE11, STK10, PKM, SNRPB2, UPF1, RPS7, GOLGB1, MATR3, ITGB4, PDHB, HSPA1B,
APPL1, PRMT1, LARP1, KPNB1, MARK1, MARK2, CCNT1, PRKCA, EIF3L, SNRPE, ZNF326, CSNK2A1, KRT5, DHX15, PFKP, RRBP1, PSMD3, AGRN, GSK3B, AHNAK, RAB5C, SFPQ, VPS35, RHO, PKN1,
COPA, RAB22A, MAPK8, PSMC6, PSMA2, SPR, RPS20, HNRNPU, PSMD2, RPL30, AIMP1, STK3, ERBB2, BMI1, KARS1, ARG1, KRT2, SRP14, IGF2R, TUBB4B, KIF16B, GZMB, RPS8, RPL10, SF3B2,
NIP7, RPS4X, SQSTM1, THOC2, AP2A1, AIMP2, SIK3, SIK2, TANK, RPS5, XPO1, KRT19, IPO7, DLAT, AAK1, RPS18, APPL2, KRT13, SERPINB12, NAT10, PRKAG1, RPL14, PRPF19, ANXA2, RPL15,
ACOT8, PSMC3, MET, RPS16, EEF1G, PSMC1, RPS2, QARS, EIF3C, HNRNPUL1, CSE1L, CFTR, YWHAG, KRT73, CAT, RAB5B, GAPDH, UBA52, CAPN7, COPB2, RACK1, CALCOCO2, HNRNPM, RPS25, EIF3B,
GCN1, KRT17, DYNLL1, NONO, RPL3, DYNC1LI1, SF3B4, KTN1, TOM1L1, EPRS1, HNRNPA2B1, RPS28, HNRNPUL2, STK33, RPS11, ZFYVE9, HNRNPF, KRT77, ATP5F1A, NAP1L1, GOLGA2, NISCH, RPN1, SPTBN1, EIF3A,
SMARCA4, RAB14, TP53BP1, MELK, PSMC4, BMP2K, KRT18, RPS6KA3, HDAC6, MARK3, DLST, DDX5, COPB1, TOM1, PXK, RPL5, HNRNPD, ALS2, ALDH3A2, GEMIN5, EXOSC10, PRKAA1, FLNB, DYNC1H1, ACTN4,
MYBBP1A

Link: http://www.ncbi.nlm.nih.gov/gene/8411
